Life stage: 152 min post first-cleavage Ce
Species: Caenorhabditis elegans
Database: WormBase development annotations
Description: The time period encompassing the 152nd minute post first cleavage at 20 Centigrade with respect to Sulston's lineage tree.
Identifier: WBls:0000263
Parent terms: is a occurrent; is a C. elegans life stage occurring during gastrulation; part of gastrulating embryo Ce

Genes expressed at this stage: WBPaper00040986 (89):
pax-3 F16B12.6 sea-1 hsp-3 elt-1 lin-13 R144.3 hlh-3 ZK185.1 hnd-1 ref-1 sdz-38 eef-1A.1 nhr-2 sdz-28 dsl-1 his-72 mep-1 pha-4 ceh-6 cep-1 zip-9 tbx-11 egl-5 lin-11
alr-1 sdc-2 end-3 end-1 sma-9 eor-1 fkh-4 nfyb-1 ceh-27 gadr-1 egl-27 lir-2 nhr-57 mml-1 tlp-1 cwn-1 skr-8 pgp-2 lsy-27 nob-1 nhr-25 ceh-36 sup-37 C25D7.10 mir-57
isw-1 dve-1 lin-39 T22C8.3 tps-2 attf-2 ref-2 aptf-4 hmg-11 die-1 elt-7 nhr-69 ceh-21 dpl-1 ceh-32 pal-1 hlh-1 tbx-8 ceh-43 pbrm-1 cdc-5L lin-26 C50F7.5 glp-1 B0310.2
tbx-37 unc-130 hlh-26 myrf-2 lin-1 F21D5.9 elt-6 hmg-1.2 pes-1 moe-3 swsn-7 cnd-1 F38C2.7 tbx-38
